Compound: Calcifediol
Species: Homo sapiens
Database: DSigDB
Evidence: approved drug, PubChem bioassay activity

Targets (2):
- GMNN (geminin DNA replication inhibitor): Potency 10.5931 uM
- AR (androgen receptor): Potency 26.6032 uM; Ratio Potency (uM) 26.8325 uM; AR Potency (uM) 28.7255 uM
